TCF4 (transcription factor 4)
Homo sapiens, ChEA3 tissue library, muscle

Content: genes co-expressed with the factor in samples of this tissue

Co-expressed genes (300):
NFIB, CHD9, MON2, PREX2, MYO9A, MKLN1, MYCBP2, SNRK, PDS5B, ANKRD36C, CNOT6L, CALCRL, FAT4, NKTR, SYNE1, PLXDC2, PHC3, ELMO1, DOCK9, UTRN, ATAD2B, ANKRD36, TSHZ2, STARD9, BRWD1,
PLCE1, LIFR, ZNF264, CPLANE1, HOOK3, KMT2E, BAZ2B, NCOA1, USP34, DENND4C, TENM1, PHIP, ZBTB37, RNF19A, ZNF559, BIRC6, VPS13C, LRP6, TET2, NFIA, UBR5, SENP7, NR2C2, MDM4, AGO3,
MAP3K2, PECAM1, PAN3, ANKRD44, KAT6A, ZFHX4, KMT2C, RAPGEF5, NCOA2, ZBTB20, LATS1, EBF1, STAB1, PIKFYVE, DMXL1, VPS13B, LYST, CENPC, SENP6, PLEKHG1, CRYBG3, ATM, PLEKHH2, ANKRD36B, INO80D,
MGA, RP11-274B21.1, CD93, MORC3, SETD2, OGT, ARHGEF12, ELK4, HELZ, NAIP, ABCA6, WDFY3, HECTD4, ABCA10, ANGPT2, ASH1L, THADA, LYVE1, SMG1P1, ALMS1, KMT2A, RAB11FIP1P1, MEOX2, RBMS3, BLTP1,
ADAM22, SASH1, ABCA8, ZNF385D, RALGAPA1, ARID1B, TAF1, BRAF, MRC1, ZDHHC17, ZNF292, FAM13A, STAG1, DNAH1, SPG11, DNM3, NBEAL1, ZBTB10, ZNF460, ARFGEF1, ATG2B, ITPR2, SYNE3, ZDHHC21, ZFYVE16,
KANSL1, N4BP2L2, ANKRD12, FZD4, DMTF1, ZBED6, MED13L, DICER1, TACC1, CDK13, ZNF451, DDX6, SCAF11, FGD4, GPATCH2L, KATNBL1, LRIG2, TUT4, KANSL1L, TMEM168, RAPGEF6, CHD6, MED13, ZC3H11A, NBPF9,
AC092881.1, ZNF207, HMBOX1, SMG1P5, DENND4A, SMG1P4, PCF11, NHSL2, ATRX, COL24A1, RP11-1023L17.1, FCHO2, ZNF568, XIAP, CDC42BPA, NSD1, NF1, ZNF280D, VPS8, MDN1, RFX3, HYCC2, HCFC2, BDP1, ZNF236,
SMAD4, UBXN7, BTBD7, ARHGAP10, SMG1P3, SPARCL1, SMG1, CSF1R, EPC1, MLH3, SETX, RICTOR, ZKSCAN1, ZNF141, AKAP9, ZNF644, CEP192, INVS, SON, DOCK8, ERCC6L2, NCOR1, CYBB, C2CD5, NIPBL,
ZNF662, RNF217, MS4A6A, RIF1, NHLRC2, LRCH3, DOCK4, SHE, BPTF, ZNF407, SREK1, TRIM13, CEP85L, ZNF638, SRGAP3, TLL1, FAM135A, XRN1, LRRTM2, SPATA6, GDAP2, MIDEAS, RP11-124L9.1, SMAD5, SP1,
MS4A7, HEATR5B, APC, ZFP14, PPP6R3, FRYL, SYNRG, PPP1R9A, UBN2, BRD10, CNTRL, NPAT, NFAT5, GAS7, SPAG9, WDR7, MCTP1, RREB1, AHNAK, BMPR1A, MBD5, RUFY3, ZNF417, GRK3, CREBRF,
DOP1A, RP11-9J18.1, MRTFB, DCHS2, ANKRD17, ZNF782, ICE2, CROCCP3, OTULIN, CARF, INPP5B, RNF152, PLEKHM3, ANKHD1, TACR1, ZNF331, ANO2, ZNF514, NPIPB4, ZFP30, PCNX1, ARHGEF7, VPS54, ESYT3, SCAPER,
IHO1, GARRE1, ELF2, PTPRG, RFTN2, ABCC9, ICE1, KDM5A, CHD2, SEMA6A, NPHP3, EML6, LNPEP, ZNF791, SNTB2, ATF7IP, WDR27, CEP350, MPV17L, RNF169, ZEB2, POLK, MARCHF1, KMT5B, TRPM7
